Organism: Xenopus laevis
Source: Alliance of Genome Resources disease annotations
Evidence codes: IEA electronic annotation

Associated genes (1):
- afg3l2.L (AFG3-like AAA ATPase 2 L homeolog): implicated via orthology, IEA based on AFG3L2 (Hsa)

Disease: optic atrophy 12
An optic atrophy that is characterized by slowly progressive visual impairment with onset usually in the first decade and that has material basis in heterozygous mutation in the AFG3L2 gene on chromosome 18p11.
Identifier: DOID:0080840
Synonyms: OPA12
Parent terms: is a autosomal dominant disease; is a Hereditary Optic Atrophies
